microRNA set: ZBTB2
Species: Homo sapiens
Database: miEAA, NPInter mature

microRNAs (26):
hsa-miR-1265, hsa-miR-153-3p, hsa-miR-15a-3p, hsa-miR-15b-3p, hsa-miR-16-1-3p, hsa-miR-195-3p, hsa-miR-200a-3p, hsa-miR-200b-3p, hsa-miR-200c-3p, hsa-miR-218-1-3p, hsa-miR-3065-3p, hsa-miR-377-3p, hsa-miR-424-3p, hsa-miR-4256, hsa-miR-4263, hsa-miR-4317, hsa-miR-4327, hsa-miR-497-3p, hsa-miR-499a-3p, hsa-miR-541-3p, hsa-miR-544a, hsa-miR-550a-3p, hsa-miR-561-3p, hsa-miR-629-3p, hsa-miR-635,
hsa-miR-888-3p
